Compound: Morphinan-3,6-diol, 4,5-epoxy-17-methyl-, (5.alpha.,6.alpha.)-
Species: Homo sapiens
Database: DSigDB
Evidence: Therapeutic Target Database

Agonist (4):
OPRD1, OPRK1, OPRM1, POMC
